# LINC00987 (long independently transcribed non-coding RNA 987)

Organism: Homo sapiens
Source: LncTarD

Positively regulated targets (1):
- SIRT1 (sirtuin 1): Chronic obstructive pulmonary disease, ceRNA(let-7b-5p), cell viability(+);inflammatory response(-);cell autophagy(+);apoptosis process(+); PMID 33311978
